# MTERF3 (mitochondrial transcription termination factor 3)

Organism: Homo sapiens
Source: ChEA3 tissue library, all tissues
Content: genes co-expressed with the factor in samples of this tissue

Co-expressed genes (300):
P2RY14, KRTAP5-1, NIPSNAP3B, RPL6P8, GTF2IP5, PSMA6, MAD2L1, GTF3C6, MSH2, CTC-250P20.2, PSMA3, PCNA, EEF1E1, GGH, TOMM5, RTRAF, RAN, GMNN, CCT8, PSMA4, PDCD5, SUMO1, AC009963.3, H2AZ1, DCAF13,
PUM3, AKR1C6P, BZW1, CSTF1, NAE1, UBE2N, EXOSC3, RP11-15B17.2, HMGB1, SUMO2, SNRPG, SRSF7, RP11-60E8.4, SRP9, RPL7L1P1, RAD51AP1, ZNF823, GINS2, NDUFAB1, FKBP3, DNAJA1, PSMA2, LDHB, RP11-347C18.4, ZNF138,
GTF2A2, HAT1, DNTTIP2, CCNC, TAF9, SNRPE, CENPK, PTGES3, MIS18A, CDK7, UTP11, SMN2, RPF1, PSMA1, AIMP2, SRSF3, ABCE1, PSMB5, SNRPC, CALM2, TRGV5P, SNRPA1, VTA1, PITPNB, HPF1,
PIBF1, RP11-686D22.7, METTL5, ZNF544, PAK1IP1, PRDX3, CDCA7, SCCPDH, VRK1, ACTL6A, COQ5, MRPL13, SKP2, TRMT10C, RPA3, CSE1L, PRPF40A, CDC123, SNRPF, EIF4E, ARL14EP, WDR12, BNIP3P41, HSPE1-MOB4, SEC61B,
MRPL15, CACYBP, CYCS, AC004980.8, CTA-246H3.11, NDUFB6, SSBP1, MRPL18, CENPN, EIF2S1, SUCNR1, POMP, MRPL39, LYPLA1, ESCO2, TFAM, ZNF880, RFC3, EIF2A, VDAC2, ZNF586, PSMD14, MORF4L1, DPY30, SKA3,
OSTC, UHRF1, NPM1, ASF1A, ZNF44, SDHD, PSMB1, COPS8, NUDT15, RPF2, ENY2, SDHAF3, FANCI, EXOSC8, NOC3L, OIP5, MRPS9, AGA, CDKN3, TIMM23, DERL2, XRCC5, UBE2T, PSMC6, UCHL3,
CCNB1, MRPS18C, DDIAS, CCT6A, ASB9, BNIP3P27, MRPS23, SPCS2, PAICS, BCCIP, LY75-CD302, ILF2, TRIAP1, TXNDC17, POLR2K, MRPL3, MMADHC, GPN3, MRPL32, GPATCH11, MRPS24, CPSF3, MELK, ORC5, CBX3,
UTP18, AK6, SRP19, LSM5, UBE2V2, GCSH, NUF2, DKC1, RPL7P21, NIP7, PPA1, PMS1, C11orf58, POP7, CLP1, MRPL36, GNG5, EIF3M, POLR3G, NUDCD1, NDUFAF4, MAK16, NOP16, RNF34, CMC1,
CENPVL1, RP11-141O19.1, CHEK1, PCMT1, GGCT, GPHRA, TRBVB, EIF1AX, TOMM22, TMEM14B, ZNF569, CKS2, GRPEL1, ATP5PF, TTK, LSM6, NOP58, ENPP7P6, SRP14, NME1, SRFBP1, NPAT, LRR1, NUP88, SPDL1,
RRM1, KPNA2, BUB3, MTCH2, DNAJC19, CIAO2A, POC1B, HELLS, YWHAQ, ZCRB1, NUP37, MRM2, HCCS, GTF2IP14, TMEM126A, ATF7IP2, BRIX1, NDUFC1, CENPW, PSMC2, ZW10, WDR43, SARNP, LYAR, RIOK1,
ALG5, SMC3, PCLAF, CLNS1A, CNBP, HDDC2, ESD, CCDC138, NAA15, GLMN, TRMT6, SF3B6, SGO1, RFC4, HDAC2, ABT1, ESPNP, SSB, ZNF610, CKS1B, SKP1, HMGN3, CSTF3, SIVA1, VDAC3,
RPS13, UBE2D3, NDUFAF2, RABEPK, CHCHD1, MRPS15, STRAP, TPI1, MRPL14, SLC25A5, CCNB2, ISCA2, DAD1, CXADR, ARL6IP6, BAG4, IFT52, SDHB, CNIH4, DNAJA2, EXOSC7, GET1P1, SUB1, PSMB6, TCEAL8
